Organism: Homo sapiens
Source: Human Phenotype Ontology gene annotations

Genes with this phenotype in their diseases (1):
- SEC61A1 (SEC61 translocon subunit alpha 1): hyperuricemic nephropathy, familial juvenile type 4 (OMIM:617056, 2/2)

Phenotype: Decreased urinary uromodulin level
The concentration of uromodulin (also known as Tamm Horsfall protein) in the urine, normalized for urine concentration, is below the lower limit of normal.
Identifier: HP:0034886
Synonyms: Uromodulin low in urine
Parent terms: is a Abnormal urinary uromodulin level
